UDP derived sugars synthesis in fibroblasts
Homo sapiens, Harmonizome dataset WikiPathways Pathways 2024

Link: https://www.wikipathways.org/pathways/WP5394.html
Set type: pathway
Association: protein-pathway associations from curated pathways
Measurement: association by literature curation

Genes (11):
GALE GCK GFPT1 GPI HK1 HK2 HK3 PGM1 PGM3 UGDH UXS1
